GO term: renal absorption
Species: Canis lupus familiaris
Database: Gene Ontology annotations
Description: A renal system process in which water, ions, glucose and proteins are taken up from the collecting ducts, glomerulus and proximal and distal loops of the nephron. In non-mammalian species, absorption may occur in related structures (e.g. protein absorption is observed in nephrocytes in Drosophila, see PMID:23264686).
Identifier: GO:0070293
Synonyms: nephron absorption; renal reabsorption
Parent terms: is a renal system process
Child terms with annotated genes: renal D-glucose absorption (2); renal sodium ion absorption (9); renal water absorption (1); renal protein absorption (2); renal phosphate ion absorption (1); renal amino acid absorption (1)
Aspect: biological process
Evidence codes: IBA biological aspect of ancestor; IEA electronic annotation; ISS sequence or structural similarity

Genes annotated directly (6):
- PRKACA (protein kinase cAMP-activated catalytic subunit alpha): involved in, IEA; IBA
- GNAS (GNAS complex locus): involved in, IBA
- TRPV5 (transient receptor potential cation channel subfamily V member 5): involved in, IBA; IEA
- PTH1R (parathyroid hormone 1 receptor): involved in, ISS; IBA
- CLDN4 (claudin 4): involved in, IBA
- PTH (parathyroid hormone): involved in, IBA

Genes annotated directly: involved in, IEA (4):
CLDN16, CLDN19, KCNQ1, NHERF1

Further genes annotated to more specific terms (13):
AMN, AVPR2, EDN1, EDNRA, EDNRB, HNF1A, KLHL3, OXSR1, SLC12A3, SLC5A4, SLC6A18, STK39, WNK4
